Organism: Rattus norvegicus
Source: miEAA, GO Annotations indirect mature

microRNAs (1):
- rno-miR-30a-5p

microRNA set: phagophore assembly site (GO:0000407)
